Organism: Homo sapiens
Source: Enrichr library Azimuth 2023
Set type: marker genes of a cell type
Resource: https://azimuth.hubmapconsortium.org/

Genes (9):
- FCN1 (ficolin 1)
- COTL1 (coactosin like F-actin binding protein 1)
- S100A12 (S100 calcium binding protein A12)
- S100A9 (S100 calcium binding protein A9)
- S100A8 (S100 calcium binding protein A8)
- VCAN (versican)
- LST1 (leukocyte specific transcript 1)
- CD14 (CD14 molecule)
- AIF1 (allograft inflammatory factor 1)

Gene set: Lung V2 (HLCA)-ann Level 3-Monocytes
